Organism: Xenopus tropicalis
Source: Gene Ontology annotations
Aspect: biological process
Evidence codes: IEA electronic annotation

Genes annotated directly: acts upstream of or within, IEA (9):
- p2rx4 (purinergic receptor P2X, ligand gated ion channel, 4)
- p2rx1 (purinergic receptor P2X, ligand gated ion channel, 1)
- p2rx2 (purinergic receptor P2X, ligand gated ion channel, 2)
- abcc9 (ATP binding cassette subfamily C member 9)
- abcc8 (ATP binding cassette subfamily C member 8)
- p2rx7 (purinergic receptor P2X, ligand gated ion channel, 7)
- p2rx6 (purinergic receptor P2X 6)
- p2rx5 (purinergic receptor P2X, ligand gated ion channel, 5)
- p2rx7.2 (P2X purinoceptor 7 gene 2)

GO term: response to ATP
Any process that results in a change in state or activity of a cell or an organism (in terms of movement, secretion, enzyme production, gene expression, etc.) as a result of an ATP (adenosine 5'-triphosphate) stimulus.
Identifier: GO:0033198
Synonyms: response to adenosine 5'-triphosphate; response to adenosine triphosphate
Parent terms: is a response to purine-containing compound; is a response to organophosphorus; is a response to oxygen-containing compound
